Organism: Caenorhabditis elegans
Source: WormEnrichr library GO Molecular Function 2018
Set type: genes annotated to a Gene Ontology molecular function

Genes (13):
- C17C3.1 (Acyl-coenzyme A thioesterase 8)
- C17C3.3 (Acyl-coenzyme A thioesterase 8)
- C25H3.14 (Acyl-coenzyme A thioesterase 13)
- C25H3.3 (Acyl-coenzyme A thioesterase 13)
- C31H5.6 (BAAT/Acyl-CoA thioester hydrolase C-terminal domain-containing protein;BAAT/acyl-CoA thioester hydrolase protein)
- C37H5.13 (Acetyltransferase;Acyl-coenzyme A thioesterase 8;RRM_2 domain-containing protein)
- D2021.4 (Acyl-CoA thioesterase-like C-terminal domain-containing protein;HotDog ACOT-type domain-containing protein)
- F25E2.3 (Acyl-CoA thioesterase II)
- F42H10.6 (Putative esterase F42H10.6)
- K05B2.4 (Acyl-coenzyme A thioesterase 1-like)
- T05E7.1 (BAAT_C domain-containing protein)
- W03D8.8 (BAAT/acyl-CoA thioester hydrolase protein)
- Y87G2A.2 (Acyl-coenzyme A thioesterase 8)

Gene list: acyl-CoA hydrolase activity (GO:0047617)
